Organism: Homo sapiens
Source: Rat Genome Database disease ontology annotations
Evidence codes: EXP inferred from experiment; IAGP association of genotype and phenotype; IEP expression pattern; IMP mutant phenotype; ISO sequence orthology; ISS sequence or structural similarity

Genes annotated directly (91):
- ABO (ABO, alpha 1-3-N-acetylgalactosaminyltransferase and alpha 1-3-galactosyltransferase): susceptibility, IAGP PMID:15784866
- ACE (angiotensin I converting enzyme): EXP from CTD PMID:15381116
- ACE2 (angiotensin converting enzyme 2): EXP from CTD PMID:14647384; ISO PMID:19453650 | severity, ISO PMID:16007097 | susceptibility, IMP PMID:17974127 | treatment, IMP PMID:32553273
- ANPEP (alanyl aminopeptidase, membrane): disease progression, IEP PMID:19635508
- BPI (bactericidal permeability increasing protein): disease progression, IEP PMID:19635508
- C1QB (complement C1q B chain): disease progression, IEP PMID:19635508
- C5AR1 (complement C5a receptor 1): disease progression, IEP PMID:19635508
- CASP3 (caspase 3): disease progression, IEP PMID:19635508
- CASP9 (caspase 9): disease progression, IEP PMID:19635508
- CCL1 (C-C motif chemokine ligand 1): ISO PMID:15356152
- CCL2 (C-C motif chemokine ligand 2): EXP from CTD PMID:20484496; IEP PMID:15602737; IEP PMID:15888207; 1 more | severity, IEP PMID:15657466; IEP PMID:16195357 | treatment, IEP PMID:15781938; ISO PMID:32553273
- CCL3 (C-C motif chemokine ligand 3): ISO PMID:15356152
- CCL5 (C-C motif chemokine ligand 5): IEP PMID:15888207; ISO PMID:15356152 | severity, IAGP PMID:19258635; IEP PMID:16195357; ISO PMID:32365944 | treatment, IEP PMID:15781938; IEP PMID:15865221; ISO PMID:32553273
- CCR1 (C-C motif chemokine receptor 1): ISO PMID:15356152
- CCR3 (C-C motif chemokine receptor 3): ISO PMID:15356152
- CD14 (CD14 molecule): disease progression, IEP PMID:19635508
- CD3E (CD3 epsilon subunit of T-cell receptor complex): IEP PMID:16237152
- CD4 (CD4 molecule): disease progression, IEP PMID:19635508
- CD68 (CD68 molecule): IEP PMID:16237152 | disease progression, IEP PMID:19635508
- CD9 (CD9 molecule): disease progression, IEP PMID:19635508
- CEACAM8 (CEA cell adhesion molecule 8): disease progression, IEP PMID:19635508
- CLCF1 (cardiotrophin like cytokine factor 1): disease progression, IEP PMID:19635508
- CLEC4M (C-type lectin domain family 4 member M): susceptibility, IAGP PMID:16369534; IAGP PMID:18708672
- CTSL (cathepsin L): EXP from CTD PMID:16081529
- CXCL1 (C-X-C motif chemokine ligand 1): ISO PMID:19741068
- CXCL10 (C-X-C motif chemokine ligand 10): IEP PMID:15602737; IEP PMID:17052299; ISO PMID:15356152; 1 more | disease progression, IEP PMID:19635508 | severity, IEP PMID:15657466; IEP PMID:16195357; IEP PMID:17129463; 1 more | treatment, IEP PMID:15781938; IEP PMID:15865221; ISO PMID:32553273
- CXCL11 (C-X-C motif chemokine ligand 11): treatment, ISO PMID:32553273
- CXCL5 (C-X-C motif chemokine ligand 5): ISO PMID:19741068
- CXCL6 (C-X-C motif chemokine ligand 6): ISO PMID:19741068; ISO PMID:32364527
- CXCL8 (C-X-C motif chemokine ligand 8): IEP PMID:14514395; IEP PMID:15271897; IEP PMID:15888207 | disease progression, IEP PMID:15472864; IEP PMID:19635508 | severity, IEP PMID:15657466; IEP PMID:16195357 | treatment, IEP PMID:15865221
- CXCL9 (C-X-C motif chemokine ligand 9): IEP PMID:15356152; IEP PMID:15602737; IEP PMID:15888207; 1 more | severity, IEP PMID:16195357 | treatment, IEP PMID:15781938
- CXCR3 (C-X-C motif chemokine receptor 3): ISO PMID:15356152
- EGFR (epidermal growth factor receptor): severity, ISO PMID:28404843
- FGB (fibrinogen beta chain): ISO PMID:23919993
- FGF7 (fibroblast growth factor 7): disease progression, IEP PMID:19635508
- FGG (fibrinogen gamma chain): ISO PMID:23919993
- FN1 (fibronectin 1): ISO PMID:23919993
- FSHB (follicle stimulating hormone subunit beta): IEP PMID:20651845
- GH1 (growth hormone 1): IEP PMID:20651845
- HLA-B (major histocompatibility complex, class I, B): IAGP PMID:15243926 | severity, IAGP PMID:12969506
- HLA-DRA (major histocompatibility complex, class II, DR alpha): disease progression, IEP PMID:19635508
- HLA-DRB1 (major histocompatibility complex, class II, DR beta 1): IAGP PMID:15243926; IAGP PMID:19445991
- HP (haptoglobin): disease progression, IEP PMID:19635508
- IFNA1 (interferon alpha 1): EXP from CTD PMID:15200845
- IFNB1 (interferon beta 1): EXP from CTD PMID:15200845 | treatment, ISO PMID:32553273
- IFNG (interferon gamma): IAGP PMID:16672072; IEP PMID:15602737; IEP PMID:16781892; 2 more | susceptibility, IAGP PMID:19258635 | treatment, IEP PMID:15865221
- IGF1 (insulin like growth factor 1): disease progression, IEP PMID:19635508
- IL10 (interleukin 10): ISO PMID:16409721 | treatment, IEP PMID:15865221
- IL12RB1 (interleukin 12 receptor subunit beta 1): IAGP PMID:18478121
- IL18 (interleukin 18): IEP PMID:15602737
- IL1A (interleukin 1 alpha): ISO PMID:32364527
- IL1B (interleukin 1 beta): ISO PMID:32364527 | severity, ISO PMID:32365944
- IL1R1 (interleukin 1 receptor type 1): disease progression, IEP PMID:19635508
- IL23A (interleukin 23 subunit alpha): ISO PMID:32364527
- IL6 (interleukin 6): IEP PMID:15271897; IEP PMID:15888207; ISO PMID:16409721 | disease progression, IEP PMID:15472864 | severity, IEP PMID:15657466 | treatment, IEP PMID:15865221; ISO PMID:32553273
- IL7 (interleukin 7): ISO PMID:32364527
- IRF3 (interferon regulatory factor 3): EXP from CTD PMID:26861016 | disease progression, IEP PMID:19635508
- ITGA2B (integrin subunit alpha 2b): disease progression, IEP PMID:19635508
- KRT7 (keratin 7): ISO PMID:23919993
- LHB (luteinizing hormone subunit beta): IEP PMID:20651845
- MAPK1 (mitogen-activated protein kinase 1): EXP from CTD PMID:20484496
- MAPK3 (mitogen-activated protein kinase 3): EXP from CTD PMID:20484496
- MSR1 (macrophage scavenger receptor 1): disease progression, IEP PMID:19635508
- MYD88 (MYD88 innate immune signal transduction adaptor): EXP from CTD PMID:26861016
- NFIL3 (nuclear factor, interleukin 3 regulated): disease progression, IEP PMID:19635508
- NLRP3 (NLR family pyrin domain containing 3): ISO PMID:32365944
- PECAM1 (platelet and endothelial cell adhesion molecule 1): disease progression, IEP PMID:19635508
- PI4KB (phosphatidylinositol 4-kinase beta): EXP from CTD PMID:22253445
- PLAT (plasminogen activator, tissue type): IEP PMID:16274108
- PLG (plasminogen): ISO PMID:23919993
- POMC (proopiomelanocortin): IEP PMID:20651845
- PRL (prolactin): IEP PMID:20651845
- RAB31 (RAB31, member RAS oncogene family): disease progression, IEP PMID:19635508
- RELA (RELA proto-oncogene, NF-kB subunit): EXP from CTD PMID:26861016
- S100A8 (S100 calcium binding protein A8): disease progression, IEP PMID:19635508
- SERPINA3 (serpin family A member 3): IEP PMID:16649161
- SLPI (secretory leukocyte peptidase inhibitor): disease progression, IEP PMID:19635508
- STAT1 (signal transducer and activator of transcription 1): ISS from MouseDO
- TBK1 (TANK binding kinase 1): EXP from CTD PMID:26861016
- TGFB1 (transforming growth factor beta 1): IEP PMID:15271897; ISO PMID:16409721
- THBD (thrombomodulin): IEP PMID:16274108
- TICAM2 (TIR domain containing adaptor molecule 2): EXP from CTD PMID:26861016
- TIRAP (TIR domain containing adaptor protein): EXP from CTD PMID:26861016
- TLR2 (toll like receptor 2): disease progression, IEP PMID:19635508
- TMPRSS11D (transmembrane serine protease 11D): EXP from CTD PMID:24227843
- TMPRSS2 (transmembrane serine protease 2): EXP from CTD PMID:22496216 | severity, ISO PMID:30626688
- TNF (tumor necrosis factor): IEP PMID:14514395; IEP PMID:15888207
- TSHB (thyroid stimulating hormone subunit beta): IEP PMID:20651845
- VIM (vimentin): EXP from CTD PMID:26801988
- VWF (von Willebrand factor): ISO PMID:23919993
- XCL1 (X-C motif chemokine ligand 1): ISO PMID:15356152

Shown not to apply (1):
- CLEC4M : no association, IAGP PMID:17534354; IAGP PMID:17534355

Disease: severe acute respiratory syndrome
A Coronavirus infectious disease that results in infection located in respiratory tract, has material basis in Severe acute respiratory syndrome coronavirus (SARS-CoV or SARS-CoV-1), a subtype of Betacoronavirus pandemicum, which is transmitted by droplet spread of respiratory secretions, transmitted by ingestion of contaminated food, or transmitted by fomites. The infection has symptom fever, has symptom headache, has symptom body aches, has symptom dry cough, and has symptom hypoxia.
Identifier: DOID:2945
Synonyms: SARS; SARS (Severe Acute Respiratory Syndrome); SARS-CoV infection
Parent terms: is a Coronavirus infectious disease; is a syndrome; is a Respiratory Tract Infections
